# insulin receptor complex

Organism: Gallus gallus
Source: Gene Ontology annotations
Aspect: cellular component
Evidence codes: IBA biological aspect of ancestor; IEA electronic annotation

A disulfide-bonded, heterotetrameric receptor complex. The alpha chains are entirely extracellular, while each beta chain has one transmembrane domain. The ligand binds to the alpha subunit extracellular domain and the kinase is associated with the beta subunit intracellular domain.

Genes annotated directly (3):
- IGF1R (insulin like growth factor 1 receptor): part of, IBA
- INSR (insulin receptor): part of, IBA; IEA
- INSRR (insulin receptor related receptor): part of, IBA

Identifier: GO:0005899
Parent terms: is a plasma membrane signaling receptor complex; is a protein kinase complex
